lipid droplet disassembly
Canis lupus familiaris, Gene Ontology annotations

The disaggregation of a lipid particle into its constituent components.

Identifier: GO:1905691
Synonyms: adiposome disassembly; lipid body disassembly; lipid droplet reserve breakdown; lipid particle disassembly
Parent terms: is a lipid droplet organization; is a organelle disassembly
Aspect: biological process
Evidence codes: IEA electronic annotation

Genes annotated directly (3):
- PLIN2 (perilipin 2): involved in, IEA
- PLIN3 (perilipin 3): involved in, IEA
- PNPLA2 (patatin like phospholipase domain containing 2): involved in, IEA
